Gene list: MP_ABNORMAL_ADRENAL_GLAND_PHYSIOLOGY
Species: Mus musculus
Database: MSigDB 2026.2.Mm, Mammalian Phenotype Ontology
Description: any functional anomaly of the suprarenal gland, including the ability to produce and secrete hormones
Exact source: MP:0002909

Members (28):
Itsn1, Chgb, Rcan1, Tlr2, Cadps, Drd5, Ly6e, Apoe, Scarb1, Wnt4, Snapin, Slc23a2, Slc17a9, Tfap2a, Chga, Clcn2, Lrrk2, Crh, Drd2, Vav2, C2cd5, Syt1, Pla2g10, Cyp11a1, Lep,
Egln3, Foxa1, Anxa1
